Organism: Homo sapiens
Source: Enrichr library Rare Diseases AutoRIF Gene Lists
Set type: genes associated with a disease
Resource: https://amp.pharm.mssm.edu/geneshot/

Genes (35):
- ACD (ACD shelterin complex subunit and telomerase recruitment factor)
- AGBL1 (AGBL carboxypeptidase 1)
- BAD (BCL2 associated agonist of cell death)
- CIC (capicua transcriptional repressor)
- CLDN1 (claudin 1)
- COL17A1 (collagen type XVII alpha 1 chain)
- COL18A1 (collagen type XVIII alpha 1 chain)
- COL4A3 (collagen type IV alpha 3 chain)
- COL8A2 (collagen type VIII alpha 2 chain)
- DBP (D-box binding PAR bZIP transcription factor)
- DST (dystonin)
- ECD (ecdysoneless cell cycle regulator)
- EGFR (epidermal growth factor receptor)
- EPCAM (epithelial cell adhesion molecule)
- FAU (FAU ubiquitin like and ribosomal protein S30 fusion)
- FBN1 (fibrillin 1)
- KIT (KIT proto-oncogene, receptor tyrosine kinase)
- KRT12 (keratin 12)
- KRT3 (keratin 3)
- KY (kyphoscoliosis peptidase)
- LOXHD1 (lipoxygenase homology PLAT domains 1)
- OCLN (occludin)
- PBK (PDZ binding kinase)
- PGF (placental growth factor)
- POLE (DNA polymerase epsilon, catalytic subunit)
- SLC4A11 (solute carrier family 4 member 11)
- STAR (steroidogenic acute regulatory protein)
- TACSTD2 (tumor associated calcium signal transducer 2)
- TBCD (tubulin folding cofactor D)
- TCF4 (transcription factor 4)
- TGFB1 (transforming growth factor beta 1)
- TGFBI (transforming growth factor beta induced)
- TJP1 (tight junction protein 1)
- VSX1 (visual system homeobox 1)
- ZEB1 (zinc finger E-box binding homeobox 1)

Set: Epithelial basement membrane corneal dystrophy
